ovary (part 4 of 7)
Mus musculus, Alliance of Genome Resources curated wild-type expression

Identifier: EMAPA:17962
Parent terms: is a gonad; is a organ; part of female reproductive system
Child terms with annotated genes: surface epithelium of ovary (41); germ cell of ovary (1714); rete ovarii of ovary (9); mesenchymal stroma of ovary (133); developing vasculature of ovary (21); vasculature of ovary (4); corpus luteum (54); tunica albuginea of ovary (3); ovigerous cord (1649); ovary follicle (278); ovary theca (36); ovary cortex (3); ovary medulla (1)
Aspect: anatomical structure
Further genes annotated only to more specific terms: 812

Genes expressed here, continued:
- Ano1: (TS23, RNA in situ)
- Adamts19: (TS20, RT-PCR) PMID:15533830; (TS20, RT-PCR) PMID:12617826; 11 more
- Zfp13: (TS23, RNA in situ)
- Sycp3: (TS21, RT-PCR) PMID:25031318; (TS21, RT-PCR) PMID:16850184; 27 more
- Sf1: (TS23, RNA in situ); (TS20, immunohistochemistry) PMID:41811847; 1 more
- Pogz: (TS23, RNA in situ)
- Nfatc4: (TS23, RNA in situ)
- Zfp41: (TS23, RNA in situ)
- Prkcd: (TS28, RT-PCR) PMID:10882525; (TS28, RT-PCR)
- Canx: (TS21, RNA in situ)
- F2: (TS28, RT-PCR) PMID:15265030
- Klhdc7a: (TS28, knock-in reporter) PMID:24194600
- Ikzf5: (TS23, RNA in situ); (TS28, knock-in reporter) PMID:24194600
- Klhl5: (TS23, RNA in situ)
- Pnldc1 (poly(A)-specific ribonuclease (PARN)-like domain containing 1): (TS28, RT-PCR) PMID:27515512
- Opn1sw: (TS28, RT-PCR)
- Mir449a: (TS28, RT-PCR) PMID:24982181
- Prss40: (TS28, knock-in reporter) PMID:24194600
- Bex4 (brain expressed X-linked 4): (TS28, knock-in reporter) PMID:24194600
- Septin5: (TS28, knock-in reporter) PMID:24194600
- Lmbr1: (TS28, RT-PCR)
- Cecr2: (TS28, western) PMID:33354716; (TS28, RT-PCR) PMID:33354716
- D11Pas21: (TS28, RT-PCR) PMID:12383505
- Actg1: (TS28, knock-in reporter) PMID:24194600
- Rps4x: (TS28, RT-PCR)
- Wnt3a: (TS23, RT-PCR) PMID:17055474; (TS27, RT-PCR) PMID:17055474; 3 more
- Aatf: (TS23, RNA in situ)
- Pfdn6: (TS28, knock-in reporter) PMID:24194600
- Pink1: (TS28, knock-in reporter) PMID:24194600
- Slc17a4: (TS28, RT-PCR) PMID:24506885
- Uba6: (TS22, RNA in situ) PMID:20826732
- Ccnb2: (TS28, northern) PMID:8375336
- Dnajb7 (DnaJ heat shock protein family (Hsp40) member B7): (TS28, knock-in reporter) PMID:24194600
- Suv39h2: (TS28, northern) PMID:11094092
- Tmprss13: (TS28, RT-PCR)
- Tspyl1: (TS28, RT-PCR) PMID:9730615
- Mir16-2: (TS28, RT-PCR) PMID:24982181
- Smc2: (TS28, RT-PCR)
- Mirlet7b: (TS28, RT-PCR) PMID:20933514; (TS21, RT-PCR) PMID:20933514
- Aip: (TS23, RNA in situ)
- Dnmt3l: (TS25, RT-PCR) PMID:15739230; (TS22, RT-PCR) PMID:25725066; 5 more
- Atg5: (TS22, RT-PCR) PMID:31059511
- Ppm1b: (TS28, western) PMID:17499977
- Cd34: (TS21, RNA in situ); (TS20, RNA in situ)
- Gas2: (TS23, RNA in situ)
- Retsat: (TS28, knock-in reporter) PMID:24194600
- Tnfsf11 (tumor necrosis factor (ligand) superfamily, member 11): (TS23, RNA in situ)
- Dlx5: (TS28, RNA in situ) PMID:18276760
- Ube2m: (TS28, knock-in reporter) PMID:24194600
- Klhl42: (TS23, RNA in situ)
- Wnt10b: (TS27, RT-PCR) PMID:18351675; (TS28, RT-PCR) PMID:18351675
- Mir124a-1 (microRNA 124a-1): (TS23, RT-PCR) PMID:38310234; (TS21, RT-PCR) PMID:23946534; 2 more
- Ensa: (TS23, RNA in situ)
- Bap1: (TS28, RNA in situ) PMID:9528852
- Vwf: (TS20, RT-PCR) PMID:19864314
- Cphx1: (TS21, RT-PCR) PMID:16596637; (TS28, northern) PMID:16596637; 3 more
- Rad51ap1: (TS28, knock-in reporter) PMID:24194600
- Hbq1a: (TS28, knock-in reporter) PMID:24194600
- Rfng (RFNG O-fucosylpeptide 3-beta-N-acetylglucosaminyltransferase): (TS23, RNA in situ)
- Mir185 (microRNA 185): (TS28, RT-PCR) PMID:17597072
- Mme: (TS28, RT-PCR)
- Mir344c (microRNA 344c): (TS28, RT-PCR) PMID:27034842
- Bop1: (TS23, RNA in situ)
- Plk5: (TS28, northern) PMID:21245385
- Srsf2 (serine and arginine-rich splicing factor 2): (TS28, northern) PMID:11101696
- Sh3bgrl: (TS20, RNA in situ)
- Lrrc49: (TS28, knock-in reporter) PMID:24194600
- Tbx21: (TS23, RNA in situ)
- Slc1a1: (TS28, RT-PCR); (TS28, knock-in reporter) PMID:24194600
- Gas1: (TS28, RT-PCR)
- Heyl: (TS28, knock-in reporter) PMID:24194600; (TS23, RNA in situ); 1 more
- Ankrd40 (ankyrin repeat domain 40): (TS23, RNA in situ)
- Tomm22: (TS23, RNA in situ)
- Efs: (TS28, RT-PCR)
- Mrps6: (TS28, RT-PCR) PMID:12466854
- Dst: (TS28, knock-in reporter) PMID:24194600
- Dnajc21 (DnaJ heat shock protein family (Hsp40) member C21): (TS23, RNA in situ)
- Dcn: (TS22, RT-PCR) PMID:20168089
- Zcwpw1: (TS24, RT-PCR) PMID:31453335; (TS28, RT-PCR) PMID:31453335
- Arpc5l: (TS28, knock-in reporter) PMID:24194600
- Faiml: (TS28, RT-PCR) PMID:34326397
- E2f6: (TS28, northern) PMID:11594747; (TS23, RNA in situ)
- Cdc20: (TS28, knock-in reporter) PMID:24194600
- Grina: (TS23, RNA in situ)
- Zfp354b: (TS23, RNA in situ)
- S1pr1: (TS23, RNA in situ)
- Ift46 (intraflagellar transport 46): (TS28, northern) PMID:17720815
- Pdgfa: (TS21, RT-PCR) PMID:15533830; (TS21, RNA in situ); 4 more
- Tmem100: (TS23, RNA in situ)
- Gpr151: (TS28, RT-PCR)
- Hsd3b1: (TS28, RT-PCR) PMID:9075693; (TS23, RNA in situ) PMID:21267068; 9 more
- Spryd4: (TS23, RNA in situ)
- Mos: (TS28, knock-in reporter) PMID:24194600
- Kifc2: (TS28, knock-in reporter) PMID:24194600
- Clp1: (TS20, RNA in situ)
- Slc18a1: (TS21, RNA in situ); (TS28, RT-PCR)
- Ftsj3: (TS23, RNA in situ) PMID:21267068; (TS26, RT-PCR) PMID:8842733
- Bhlhe40: (TS28, knock-in reporter) PMID:24194600
- Siglece (sialic acid binding Ig-like lectin E): (TS28, northern) PMID:11171044
- Klhl12: (TS23, RNA in situ)
- Zbtb22 (zinc finger and BTB domain containing 22): (TS23, RNA in situ)
- Cxcr3: (TS28, RT-PCR)
- Clca3a2: (TS23, RNA in situ) PMID:21267068; (TS28, RT-PCR) PMID:11483609
- Gpm6b: (TS21, RNA in situ); (TS20, RT-PCR) PMID:16844427
- Fitm2: (TS28, knock-in reporter) PMID:24194600
- Trp63: (TS28, RT-PCR) PMID:15922574
- Mrps23: (TS21, RNA in situ)
- Wbp4: (TS23, RNA in situ)
- Eps8: (TS28, RT-PCR) PMID:14565974
- Glyr1: (TS22, RNA in situ) PMID:11044607
- Slc3a2: (TS28, knock-in reporter) PMID:21711689; (TS28, northern) PMID:21711689
- Zfp846: (TS23, RNA in situ)
- Cp: (TS28, RT-PCR); (TS28, knock-in reporter) PMID:24194600
- Zfp369: (TS23, RNA in situ)
- Snrnp70: (TS20, RNA in situ)
- Tlr2: (TS28, RT-PCR)
- Dyrk1a (dual-specificity tyrosine phosphorylation regulated kinase 1a): (TS28, northern) PMID:11159515; (TS28, RT-PCR) PMID:12466854; 1 more
- Dppa4: (TS21, RNA in situ) PMID:16990585; (TS20, RNA in situ) PMID:16990585; 6 more
- Tiparp (TCDD-inducible poly(ADP-ribose) polymerase): (TS28, knock-in reporter) PMID:24194600
- Rnf183: (TS23, RNA in situ)
- Bbx: (TS23, RNA in situ)
- Stxbp1: (TS28, knock-in reporter) PMID:24194600
- Prkg1: (TS28, knock-in reporter) PMID:24194600
- Klhl8: (TS28, knock-in reporter) PMID:24194600
- Serpinb3b: (TS21, RNA in situ)
- Fut4: (TS20, immunohistochemistry) PMID:24753105
- U2af1: (TS28, RT-PCR) PMID:12466854; (TS23, RNA in situ)
- Mageb4: (TS28, western) PMID:10706124; (TS24, RT-PCR) PMID:10706124; 6 more
- Prkcsh: (TS21, RNA in situ) PMID:14595844; (TS28, knock-in reporter) PMID:24194600
- Zfp346 (zinc finger protein 346): (TS28, knock-in reporter) PMID:24194600; (TS23, RNA in situ)
- Pcdh18: (TS21, immunohistochemistry) PMID:28760667; (TS28, knock-in reporter) PMID:24194600
- Aspn (asporin): (TS20, RNA in situ)
- Rab27b: (TS28, knock-in reporter) PMID:24194600
- Drd5: (TS28, RT-PCR)
- Foxj3: (TS23, RNA in situ)
- Kremen2: (TS28, RT-PCR) PMID:12421700
- Plpp3: (TS28, knock-in reporter) PMID:24194600
- Chrnb2: (TS23, RNA in situ)
- Vasp: (TS28, western) PMID:10069337
- Ptn: (TS23, RNA in situ); (TS28, RT-PCR) PMID:9325176; 1 more
- Zfp87: (TS23, RNA in situ)
- Rtl9: (TS28, RT-PCR) PMID:15716091
- Pmpca: (TS20, RNA in situ)
- Mgrn1: (TS23, RNA in situ)
- Ackr5: (TS28, knock-in reporter) PMID:24194600
- Mir130a: (TS23, RT-PCR) PMID:38310234; (TS25, RT-PCR) PMID:38310234
- Pou1f1: (TS23, RNA in situ)
- Mir202: (TS21, RT-PCR) PMID:23946534; (TS22, RT-PCR) PMID:41255714; 1 more
- Mmp3: (TS20, western) PMID:11869290
- Irf3: (TS23, RNA in situ)
- Cntn2: (TS28, RT-PCR) PMID:24982181
- Tspyl2: (TS28, knock-in reporter) PMID:24194600
- Nr4a1: (TS23, RNA in situ); (TS28, northern) PMID:1491694
- Adgrb2: (TS28, knock-in reporter)
- Rorc: (TS23, RNA in situ)
- H3f3b: (TS28, knock-in reporter) PMID:24194600; (TS28, RT-PCR) PMID:26159997
- Tex14 (testis expressed gene 14 intercellular bridge forming factor): (TS25, western) PMID:39725823; (TS26, immunohistochemistry) PMID:20176808
- Tbx10: (TS28, RT-PCR) PMID:9545502; (TS23, RNA in situ)
- Hsf1: (TS28, RT-PCR) PMID:21690297; (TS28, knock-in reporter) PMID:24194600
- Akap11: (TS28, knock-in reporter) PMID:24194600
- Kcnq2 (potassium voltage-gated channel, subfamily Q, member 2): (TS28, RT-PCR)
- Zfp810: (TS23, RNA in situ)
- Rapgef1: (TS28, RT-PCR) PMID:39141165; (TS28, knock-in reporter) PMID:24194600
- Rcbtb1: (TS23, RNA in situ)
- Gfpt1: (TS28, knock-in reporter) PMID:24194600
- Scmh1: (TS23, RNA in situ)
- Hmx3: (TS23, RNA in situ)
- Ftsj1: (TS28, knock-in reporter) PMID:24194600
- Csrp1: (TS23, RNA in situ); (TS21, RNA in situ)
- Pigp: (TS22, RNA in situ) PMID:12466854; (TS28, RT-PCR) PMID:12466854
- Tmem51: (TS28, knock-in reporter) PMID:24194600
- Tdrd5: (TS22, RT-PCR) PMID:15465492; (TS20, RT-PCR) PMID:15465492; 1 more
- Rel: (TS21, RNA in situ)
- D11Pas75: (TS28, RT-PCR) PMID:12383505
- Cd22: (TS28, RT-PCR)
- Zfp536: (TS23, RNA in situ)
- Dok5: (TS28, RT-PCR) PMID:19800350
- Src: (TS28, RT-PCR)
- Hunk (hormonally upregulated Neu-associated kinase): (TS22, RNA in situ) PMID:12466854; (TS28, RT-PCR) PMID:12466854
- Adck2: (TS28, knock-in reporter) PMID:24194600
- Dnajb3: (TS28, knock-in reporter) PMID:24194600
- Wars2: (TS28, knock-in reporter) PMID:24194600
- Ebag9: (TS28, western) PMID:11374862
- Zfp516: (TS23, RNA in situ)
- Nebl: (TS21, RNA in situ)
- Zfp513: (TS23, RNA in situ)
- Cdkn1b: (TS27, RNA in situ); (TS20, immunohistochemistry) PMID:26939755; 7 more
- Mef2d: (TS23, RNA in situ)
- Atp5f1a: (TS25, western) PMID:39725823; (TS25, immunohistochemistry) PMID:39725823; 1 more
- Kcnh1: (TS28, RT-PCR)
- Clk4: (TS28, RT-PCR) PMID:9339371
- Cnot6l: (TS28, RT-PCR) PMID:30478191; (TS23, RNA in situ); 1 more
- Igbp1 (immunoglobulin (CD79A) binding protein 1): (TS23, RNA in situ)
- Zp3: (TS27, RT-PCR) PMID:19014927; (TS28, RT-PCR) PMID:18354036
- Exo1: (TS21, RNA in situ)
- Lepr: (TS28, RT-PCR)
- Fndc3b: (TS28, knock-in reporter) PMID:24194600
- Mga: (TS23, RNA in situ)
- B020018J22Rik: (TS26, RT-PCR) PMID:17567914; (TS28, RT-PCR) PMID:17567914; 1 more
- Itch: (TS28, knock-in reporter) PMID:24194600
- Pou3f2: (TS23, RNA in situ)
- Atf6b: (TS23, RNA in situ); (TS28, knock-in reporter) PMID:24194600
- Sox17 (SRY (sex determining region Y)-box 17): (TS21, RNA in situ); (TS23, RNA in situ)
- Gpnmb (glycoprotein (transmembrane) nmb): (TS28, knock-in reporter) PMID:24194600
- H2-Q7: (TS28, RT-PCR) PMID:18416856
- Slc23a3: (TS28, RT-PCR)
- Foxj2: (TS28, RT-PCR) PMID:24982181; (TS28, northern) PMID:11025217
- Bax: (TS28, RT-PCR); (TS23, RNA in situ)
- Kcnq4: (TS28, RT-PCR) PMID:16207888
- Casp2: (TS28, RT-PCR)
- Slc3a1: (TS21, RNA in situ)
- Rbm34: (TS28, knock-in reporter) PMID:24194600
- Nlrp4f: (TS20, RT-PCR) PMID:17567914; (TS28, RT-PCR) PMID:31575650; 5 more
- Lrrc34: (TS21, RT-PCR) PMID:22844512; (TS23, RNA in situ); 6 more
- Rpl7l1 (ribosomal protein L7-like 1): (TS28, knock-in reporter) PMID:24194600
- Tnfrsf8: (TS28, RT-PCR)
- Hoxd9: (TS22, RNA in situ) PMID:2569970; (TS23, RNA in situ); 2 more
- Top3a: (TS28, knock-in reporter) PMID:24194600
- Sacm1l: (TS28, knock-in reporter) PMID:24194600
- Rbl2: (TS28, knock-in reporter) PMID:24194600
- Camk2b: (TS28, RT-PCR)
- Hspa5: (TS28, RT-PCR)
- Tmem79: (TS28, knock-in reporter) PMID:24194600
- Cstb: (TS22, RNA in situ) PMID:12466854; (TS28, RT-PCR) PMID:12466854
- Atf2: (TS28, knock-in reporter) PMID:24194600
- Nr2f2: (TS22, immunohistochemistry) PMID:35084365; (TS22, immunohistochemistry) PMID:26939755; 8 more
- Krtap12-1: (TS28, RT-PCR) PMID:12466854
- Atp5mc1: (TS21, RNA in situ)
- Pip5k1c: (TS28, knock-in reporter) PMID:24194600
- Gnb1: (TS22, RNA in situ) PMID:11044607; (TS28, RT-PCR)
- Pptc7: (TS28, knock-in reporter) PMID:24194600
- Kat5: (TS23, RNA in situ) PMID:17517537; (TS28, northern) PMID:17517537
- H2-Q: (TS28, northern) PMID:12051830
- Rln3: (TS28, knock-in reporter) PMID:24194600
- Aspm: (TS28, northern) PMID:12351193
- Srrm1: (TS20, RNA in situ)
- Cdkl3: (TS28, RT-PCR) PMID:18412109
- Zfp94: (TS23, RNA in situ)
- Enah: (TS21, RNA in situ) PMID:14595844; (TS28, western) PMID:10069337
- Ptpn11: (TS28, RT-PCR)
- Atr: (TS28, knock-in reporter) PMID:24194600
- Lrp10 (low-density lipoprotein receptor-related protein 10): (TS22, RNA in situ) PMID:11044607; (TS23, RNA in situ)
- Serping1: (TS21, RNA in situ)
- Zfp354a: (TS28, RT-PCR)
- Smarcd1: (TS23, RNA in situ)
- Parp8: (TS28, knock-in reporter) PMID:24194600
- F7: (TS28, RT-PCR)
- Htr1b: (TS28, RT-PCR); (TS28, knock-in reporter) PMID:24194600
- Atp1a1 (ATPase, Na+/K+ transporting, alpha 1 polypeptide): (TS23, RNA in situ)
- Dock4 (dedicator of cytokinesis 4): (TS21, RT-PCR) PMID:19864314; (TS20, RT-PCR) PMID:19864314
- Parp2: (TS28, northern) PMID:10364231
- Tead3: (TS23, RNA in situ)
- Bdkrb1: (TS28, RT-PCR)
- Ldoc1: (TS28, RT-PCR) PMID:15716091
- Egr3: (TS23, RNA in situ)
- Zbtb21: (TS23, RNA in situ)
- Bzw2: (TS23, RNA in situ)
- Serpinb12 (serine (or cysteine) peptidase inhibitor, clade B (ovalbumin), member 12): (TS28, knock-in reporter) PMID:24194600
- Daxx: (TS23, RNA in situ)
- Smim8: (TS28, knock-in reporter) PMID:24194600
- Kap (kidney androgen regulated protein): (TS28, RT-PCR)
- Syngr1: (TS23, RNA in situ)
- Pde1b: (TS28, RT-PCR)
- Hexb: (TS28, knock-in reporter) PMID:24194600
- Smyd3: (TS28, northern) PMID:16805913
- Setd6: (TS28, knock-in reporter) PMID:24194600
- E330020D12Rik: (TS28, RT-PCR) PMID:17567914; (TS26, RT-PCR) PMID:17567914; 1 more
- Cd4: (TS28, RT-PCR)
- Pofut2: (TS22, RNA in situ) PMID:12466854
- Vps35: (TS28, RT-PCR); (TS28, RT-PCR) PMID:8678978
- Rab40c: (TS28, knock-in reporter) PMID:24194600
- Amhr2: (TS27, knock-in reporter) PMID:18213646; (TS28, knock-in reporter) PMID:18213646
- Atp6v0a4: (TS28, knock-in reporter) PMID:24194600
- Pygb: (TS20, immunohistochemistry) PMID:41811847; (TS21, immunohistochemistry) PMID:41811847
- Sae1: (TS20, RNA in situ)
- C9: (TS28, knock-in reporter) PMID:24194600
- Cct8: (TS22, RNA in situ) PMID:12466854; (TS22, RNA in situ) PMID:11044607; 1 more
- Stat1: (TS23, RNA in situ); (TS28, RT-PCR)
- Trpm2: (TS22, RNA in situ) PMID:12466854
- Igf1r: (TS28, RT-PCR); (TS23, RT-PCR) PMID:35084365
- Gm43672: (TS21, RT-PCR) PMID:22844512; (TS20, RT-PCR) PMID:22844512
- Farsb: (TS20, RNA in situ)
- Lrrn4: (TS21, RNA in situ)
- Celf4: (TS28, northern) PMID:12438720
- Pde1c: (TS28, RT-PCR)
- Ssr2: (TS23, RNA in situ); (TS21, RNA in situ) PMID:14595844
- Nbn: (TS23, RNA in situ)
- Anapc15: (TS28, knock-in reporter) PMID:24194600
- Mef2a: (TS23, RNA in situ)
- Hpgds: (TS21, RNA in situ) PMID:21887724; (TS25, RNA in situ) PMID:21887724; 1 more
- Ror2: (TS21, RNA in situ) PMID:24753105; (TS22, immunohistochemistry) PMID:24753105; 5 more
- 4933409K07Rik: (TS28, RT-PCR) PMID:16901643; (TS21, RNA in situ)
- Abcb1a: (TS28, RT-PCR)
- Mapkapk2 (MAP kinase-activated protein kinase 2): (TS28, RT-PCR); (TS28, knock-in reporter); 1 more
- Mapk15: (TS28, knock-in reporter) PMID:24194600
- Ybx1: (TS28, RT-PCR) PMID:9883581
- Ndrg2: (TS23, RNA in situ)
- Cd2ap: (TS23, RT-PCR) PMID:38310234; (TS21, RNA in situ); 2 more
- Ywhah: (TS28, RT-PCR)
- Fgfr1: (TS28, RT-PCR); (TS28, northern) PMID:8382556; 1 more
- Stk38: (TS28, knock-in reporter) PMID:24194600
- Pawr: (TS28, knock-in reporter) PMID:24194600
- Tagln: (TS21, RNA in situ)
- Nr2f1os: (TS21, RNA in situ)
- Cct4: (TS28, knock-in reporter) PMID:24194600
- Nol4l: (TS28, knock-in reporter) PMID:24194600
- Insl3: (TS28, RT-PCR) PMID:25725066; (TS23, RT-PCR) PMID:35084365; 3 more
- Dlg1: (TS28, northern) PMID:18618587
- Bcl11a: (TS23, RNA in situ); (TS28, RT-PCR) PMID:10744719
- Mir211: (TS28, RT-PCR) PMID:17597072
- Ythdc2 (YTH domain containing 2): (TS22, RT-PCR) PMID:26742488; (TS20, western) PMID:29087293; 5 more
- Cst3: (TS21, RT-PCR) PMID:9826679; (TS20, RT-PCR) PMID:9826679; 3 more
- Arl13b: (TS21, immunohistochemistry) PMID:25224227
- Ubr7: (TS23, RNA in situ)
- Ccnd3: (TS23, RT-PCR) PMID:35084365; (TS22, RNA in situ) PMID:11044607
- D11Pas23: (TS28, RT-PCR) PMID:12383505
- Supt4a: (TS23, RNA in situ)
- Prelid1: (TS28, northern) PMID:22666421
- Ppp4r2: (TS28, knock-in reporter) PMID:24194600
- Aktip (AKT interacting protein): (TS23, RT-PCR) PMID:20969841; (TS20, RT-PCR) PMID:20969841; 1 more
- Pon1: (TS28, RT-PCR)
- Rbm17 (RNA binding motif protein 17): (TS21, RNA in situ) PMID:14595844
- Dmrtc2: (TS25, RT-PCR) PMID:18391541; (TS22, RT-PCR) PMID:18391541; 11 more
- Psap: (TS28, RT-PCR)
- Sh3tc2: (TS28, knock-in reporter) PMID:24194600
- Exosc4: (TS28, RT-PCR) PMID:37940010
- Zfp286: (TS23, RNA in situ)
- Arhgef12: (TS23, RNA in situ); (TS28, knock-in reporter) PMID:24194600
- Osm (oncostatin M): (TS21, RT-PCR) PMID:9462516; (TS20, RT-PCR) PMID:9462516; 1 more
- Ifitm3 (interferon induced transmembrane protein 3): (TS21, RT-PCR) PMID:14516695; (TS23, RT-PCR) PMID:18184919; 5 more
- Mak16: (TS20, RNA in situ)
- Arcn1: (TS23, RNA in situ)
- Ptpn5: (TS28, knock-in reporter) PMID:24194600
- Mmd2: (TS21, RT-PCR) PMID:19864314; (TS20, RT-PCR) PMID:19864314; 1 more
- Vim: (TS21, RNA in situ) PMID:14595844
- Zfx: (TS23, RNA in situ); (TS21, northern) PMID:1691708; 5 more
- Ppp2ca: (TS23, RNA in situ); (TS28, western) PMID:17499977
- Tgm3: (TS28, knock-in reporter) PMID:24194600
- Dmrt2: (TS20, RT-PCR) PMID:12609607; (TS21, RT-PCR) PMID:12609607; 2 more
- Chd1 (chromodomain helicase DNA binding protein 1): (TS28, RT-PCR) PMID:24982181
- Limd2: (TS20, RNA in situ)
- Maml1: (TS23, RNA in situ)
- Wnt10a: (TS27, RT-PCR) PMID:18351675; (TS28, RT-PCR) PMID:18351675
- Pou3f1: (TS23, RNA in situ)
- Mir194-1: (TS28, RT-PCR) PMID:17597072
- Fus: (TS23, RNA in situ); (TS20, RNA in situ)
- Magi2: (TS20, RT-PCR) PMID:22844512; (TS21, RT-PCR) PMID:22844512; 2 more
- Htra1: (TS21, RNA in situ)
- Sort1: (TS28, knock-in reporter) PMID:24194600
- Enpp5: (TS28, knock-in reporter) PMID:24194600
- Spo11: (TS28, RT-PCR) PMID:20339383; (TS22, RT-PCR) PMID:20707993; 5 more
- Fancl: (TS28, RT-PCR) PMID:12417526
- Rnf19a: (TS23, RNA in situ)
- Nrbp2: (TS28, knock-in reporter) PMID:24194600
- Zfp521: (TS28, northern) PMID:19095088
- Ptms: (TS28, knock-in reporter) PMID:24194600
- Son: (TS28, RT-PCR) PMID:12466854; (TS22, RNA in situ) PMID:12466854
- Yars1: (TS23, RNA in situ)
- Lmnb1: (TS28, RT-PCR)
- Tff1: (TS22, RNA in situ) PMID:12466854
- Retreg2: (TS28, northern) PMID:19838196
- Gmppa: (TS28, northern) PMID:24035193
- Ptov1: (TS22, RNA in situ) PMID:11044607
- Adgra1: (TS28, knock-in reporter) PMID:24194600
- Cdc42: (TS28, RT-PCR); (TS28, knock-in reporter) PMID:24194600; 1 more
- Lpcat2b: (TS28, knock-in reporter) PMID:24194600
- Rtl4: (TS28, RT-PCR) PMID:26402067; (TS28, RT-PCR) PMID:15716091
- Unc5d: (TS21, RNA in situ)
- Igf1: (TS21, RNA in situ)
- Rab34: (TS28, knock-in reporter) PMID:24194600
- Igfbp2: (TS28, northern) PMID:7529732; (TS20, RT-PCR) PMID:22496664; 1 more
- Sp4 (trans-acting transcription factor 4): (TS21, RNA in situ) PMID:8660867
- Ppargc1a (peroxisome proliferative activated receptor, gamma, coactivator 1 alpha): (TS21, RT-PCR) PMID:19864314; (TS20, RT-PCR) PMID:19864314
- Exosc9: (TS28, RT-PCR) PMID:37940010
- Rsf1: (TS23, RNA in situ)
- Rbms2: (TS20, RNA in situ)
- Prss8 (serine protease 8 (prostasin)): (TS28, RT-PCR) PMID:20152175; (TS28, knock-in reporter) PMID:24194600
- Lrp5: (TS27, RT-PCR) PMID:18351675; (TS28, RT-PCR); 1 more
- Gpx3: (TS28, knock-in reporter) PMID:24194600
- Btg3: (TS22, RNA in situ) PMID:12466854; (TS28, RT-PCR) PMID:12466854; 1 more
- Mtmr3: (TS28, knock-in reporter) PMID:24194600
- Rtkn: (TS28, RT-PCR)
- Efr3a: (TS21, RNA in situ)
- Serpinb6c: (TS28, RT-PCR) PMID:16175637; (TS27, RT-PCR) PMID:17567914
- Gjb3: (TS25, RT-PCR) PMID:15255617
- Ptbp1 (polypyrimidine tract binding protein 1): (TS28, western) PMID:27791185
- Rhbdd2: (TS28, northern) PMID:23386608
- Cebpg: (TS21, RT-PCR) PMID:20962249
- Mybl2: (TS28, northern) PMID:8808690; (TS23, RNA in situ)
- D11Pas29: (TS28, RT-PCR) PMID:12383505
- 1700028K03Rik: (TS25, western) PMID:30949703; (TS25, RT-PCR) PMID:30949703; 1 more
- Akap10: (TS23, RNA in situ)
- Tspo (translocator protein): (TS22, immunohistochemistry) PMID:24040265; (TS23, RNA in situ); 2 more
- Rad51d: (TS28, RT-PCR) PMID:12383505
- P2ry1 (purinergic receptor P2Y, G-protein coupled 1): (TS28, RT-PCR)
- Tmed10: (TS28, knock-in reporter) PMID:24194600
- Kras: (TS28, RT-PCR); (TS28, RT-PCR) PMID:28117393
- Tfe3: (TS23, RNA in situ); (TS28, RT-PCR) PMID:12652657
- Ca12: (TS28, knock-in reporter) PMID:24194600
- Rere (arginine glutamic acid dipeptide (RE) repeats): (TS23, RNA in situ)
- Egfl8: (TS28, RT-PCR) PMID:15162510
- Tmem222: (TS28, knock-in reporter) PMID:24194600
- Trpc2: (TS20, RNA in situ)
- Dnaaf5: (TS28, RT-PCR) PMID:31107948
- Col19a1: (TS21, RNA in situ)
- Nid2: (TS20, RNA in situ); (TS28, knock-in reporter) PMID:24194600
- Ubxn7: (TS28, knock-in reporter) PMID:24194600
- Ifngr2: (TS23, RNA in situ); (TS28, RT-PCR) PMID:12466854; 1 more
- Gsx1: (TS23, RNA in situ)
- Bmp2 (bone morphogenetic protein 2): (TS26, RT-PCR) PMID:35639639; (TS21, RT-PCR) PMID:21123517; 17 more
- Timm22: (TS28, knock-in reporter) PMID:24194600
- Crip1 (cysteine-rich protein 1): (TS23, RNA in situ); (TS28, RT-PCR)
- Mafg: (TS28, RT-PCR) PMID:10409670; (TS23, RNA in situ)
- Cep83 (centrosomal protein 83): (TS28, knock-in reporter) PMID:24194600; (TS21, RT-PCR) PMID:22844512; 2 more
- Drap1: (TS23, RNA in situ)
- Zfp334: (TS23, RNA in situ)
- Emcn: (TS26, immunohistochemistry) PMID:40105200
- Mapk14: (TS23, RNA in situ)
- Pts: (TS28, knock-in reporter) PMID:24194600
- Pex5: (TS23, RNA in situ)
- Prpf8: (TS28, northern) PMID:11275560
- Rin1: (TS28, knock-in reporter) PMID:24194600
- Resf1: (TS20, RNA in situ) PMID:15861396; (TS28, RT-PCR) PMID:15861396; 3 more
- Zim1: (TS23, RNA in situ); (TS22, RT-PCR) PMID:20168089
- Crygc: (TS28, knock-in reporter) PMID:24194600
- Nsd3: (TS28, knock-in reporter) PMID:24194600
- Gabra4: (TS28, RT-PCR); (TS23, RNA in situ)
- Entpd5: (TS21, RNA in situ)
- Tnc: (TS28, RNA in situ)
- Pes1 (pescadillo ribosomal biogenesis factor 1): (TS28, knock-in reporter) PMID:24194600
- Zfp143: (TS23, RNA in situ)
- Morc2b: (TS21, RT-PCR) PMID:16292313; (TS22, RT-PCR) PMID:16292313
- Tpm3: (TS21, RNA in situ) PMID:14595844
- 1700013H16Rik: (TS27, western) PMID:23810942; (TS23, RT-PCR) PMID:21451147
- Abt1: (TS23, RNA in situ)
- Tfap2e: (TS28, RT-PCR) PMID:15305293
- Gatad2b (GATA zinc finger domain containing 2B): (TS23, RNA in situ)
- Med23: (TS23, RNA in situ)
- Cttn: (TS21, RNA in situ) PMID:14595844
- Stk32c: (TS28, knock-in reporter) PMID:24194600
- Drd4: (TS28, RT-PCR)
- Laptm5: (TS28, RT-PCR)
- Sart1: (TS28, knock-in reporter) PMID:24194600
- Zfp646: (TS23, RNA in situ)
- Rps6kl1: (TS28, knock-in reporter) PMID:24194600
- Mbnl1: (TS23, RNA in situ)
- Hspa1l: (TS28, RT-PCR)
- Mbd6: (TS28, knock-in reporter) PMID:24194600
- Mfge8: (TS20, RT-PCR) PMID:10960788; (TS20, RNA in situ) PMID:10960788; 4 more
- Zfp384: (TS23, RNA in situ)
- Trim44 (tripartite motif-containing 44): (TS23, RNA in situ)
- Zfp395: (TS28, knock-in reporter) PMID:24194600
- Zscan22: (TS23, RNA in situ)
- Mdp1: (TS28, knock-in reporter) PMID:24194600
- Prdm10: (TS28, RT-PCR) PMID:20132732
- Rnf115: (TS23, RNA in situ)
- Rbbp7: (TS28, RNase protection) PMID:7503932
- Slbp: (TS28, RT-PCR) PMID:26159997
- Mir219a-1: (TS28, RT-PCR) PMID:17597072
- Atp2b1: (TS28, knock-in reporter) PMID:24194600
- Uhrf2: (TS23, RNA in situ)
- Sohlh1: (TS22, RT-PCR) PMID:19014927; (TS27, RT-PCR) PMID:19014927; 4 more
- Atoh8: (TS23, RNA in situ)
- Ttc9: (TS28, western) PMID:22917536
- Cckbr: (TS22, RT-PCR) PMID:10860839; (TS28, RT-PCR) PMID:10860839
- Frmd4b: (TS28, knock-in reporter) PMID:24194600
- Rbm4b: (TS28, knock-in reporter) PMID:24194600
- Ilk: (TS28, knock-in reporter) PMID:24194600; (TS28, RT-PCR)
- Faim: (TS28, northern) PMID:11483211
- Mycn: (TS28, RT-PCR) PMID:24982181
- Golm2: (TS21, RNA in situ)
- Zwilch: (TS28, knock-in reporter) PMID:24194600
- Ppp2cb: (TS23, RNA in situ); (TS28, knock-in reporter) PMID:24194600
- Zxdb: (TS23, RNA in situ)
- Nmb: (TS28, knock-in reporter) PMID:24194600
- Zfp282: (TS23, RNA in situ)
- Hsd17b1: (TS22, RT-PCR) PMID:30067986; (TS28, knock-in reporter) PMID:24194600; 3 more
- Clec3b: (TS28, knock-in reporter) PMID:24194600
- Trac: (TS28, RT-PCR)
- Bmp4: (TS20, RT-PCR) PMID:20969841; (TS28, RT-PCR) PMID:9303341
- 6330411D24Rik: (TS23, RNA in situ) PMID:21267068
- Armc2: (TS28, knock-in reporter) PMID:24194600
- Npm2: (TS28, northern) PMID:12714744
- Schip1: (TS23, RNA in situ)
- Meiosin: (TS26, RT-PCR) PMID:32032549; (TS23, RNA in situ); 6 more
- Zfp53: (TS23, RNA in situ)
- Aicda: (TS28, RT-PCR) PMID:15448152
- Txnrd1: (TS25, RT-PCR) PMID:38310234; (TS23, RT-PCR) PMID:38310234
- Krit1: (TS28, knock-in reporter) PMID:24194600
- Rtl3: (TS28, RT-PCR) PMID:15716091
- Bnc2: (TS27, immunohistochemistry) PMID:26923665; (TS28, northern) PMID:15081112; 1 more
- Nr2c2: (TS28, knock-in reporter) PMID:24194600; (TS28, RT-PCR)
- Axl: (TS28, RT-PCR); (TS28, knock-in reporter)
- Dnaaf1: (TS28, RT-PCR) PMID:31107948
- Ptgdr: (TS28, RT-PCR)
- Duoxa1: (TS28, RT-PCR) PMID:20233719
- Spast: (TS28, knock-in reporter) PMID:24194600
- Cripto (cripto, EGF-CFC family member): (TS20, RT-PCR) PMID:23034635; (TS20, RT-PCR) PMID:22396454; 11 more
- Dag1: (TS20, RNA in situ); (TS28, RT-PCR)
- Zc3h3: (TS23, RNA in situ)
- Sap30bp: (TS23, RNA in situ)
- Dock1: (TS28, northern) PMID:18820033
- Rsph1: (TS28, RT-PCR) PMID:12466854
- Lrpap1: (TS23, RNA in situ)
- Nanos1: (TS28, RT-PCR) PMID:12834871
- Stra8: (TS21, RT-PCR) PMID:25102060; (TS21, RT-PCR) PMID:14550793; 27 more
- Adgrf4: (TS28, RT-PCR) PMID:22837050
- Cacna2d3: (TS28, knock-in reporter) PMID:24194600; (TS28, RT-PCR)
- Zar1: (TS28, northern) PMID:12539046; (TS28, western) PMID:12539046; 1 more
- Xpnpep3 (X-prolyl aminopeptidase 3, mitochondrial): (TS28, knock-in reporter) PMID:24194600
- Prok2 (prokineticin 2): (TS28, RT-PCR) PMID:12746324
- Thbd: (TS25, immunohistochemistry) PMID:28306049; (TS28, knock-in reporter) PMID:24194600; 2 more
- Prkca: (TS28, RT-PCR); (TS28, RT-PCR) PMID:10882525
- Slc25a31: (TS23, RT-PCR) PMID:25031318; (TS26, RT-PCR) PMID:25031318; 4 more
- Zfp398: (TS23, RNA in situ)
- Atg4b (autophagy related 4B, cysteine peptidase): (TS28, knock-in reporter) PMID:24194600
- Ybey: (TS28, RT-PCR) PMID:12466854
- Pygo2: (TS28, knock-in reporter) PMID:24194600
- Mea1: (TS28, RT-PCR)
- Mir183: (TS21, RT-PCR) PMID:23946534
- Zbed4: (TS28, northern) PMID:21850176; (TS28, knock-in reporter) PMID:24194600
- Ric8a: (TS28, knock-in reporter) PMID:24194600; (TS28, RT-PCR) PMID:17431699
- Trpm5: (TS23, RNA in situ)
- Mro: (TS21, RT-PCR) PMID:15533830; (TS22, RT-PCR) PMID:15533830; 1 more
- Rmp64 (ribonuclease MRP subunit p64): (TS28, knock-in reporter) PMID:24194600
- C2cd2: (TS22, RNA in situ) PMID:12466854; (TS28, RT-PCR) PMID:12466854
- Cdh11 (cadherin 11): (TS22, RT-PCR) PMID:15533830; (TS21, RNA in situ); 2 more
- Tet2: (TS28, RT-PCR) PMID:20639862
- Scube1: (TS21, RNA in situ) PMID:11087664
- Timm10: (TS23, RNA in situ)
- Zdhhc2: (TS23, RNA in situ)
- Cdh3: (TS21, immunohistochemistry) PMID:8955792; (TS20, immunohistochemistry) PMID:8955792
- Gli1: (TS21, RT-PCR) PMID:25224227; (TS24, RT-PCR) PMID:16958114; 1 more
- Trim62: (TS23, RNA in situ)
- Trpm7 (transient receptor potential cation channel, subfamily M, member 7): (TS28, knock-in reporter) PMID:24194600
- Scaf4: (TS22, RNA in situ) PMID:12466854; (TS28, RT-PCR) PMID:12466854
- Rint1: (TS28, knock-in reporter) PMID:24194600
- Camk4: (TS28, RT-PCR)
- Igfbp6: (TS28, northern) PMID:7529732
- Dad1: (TS23, RNA in situ); (TS28, RT-PCR)
- Lifr: (TS28, northern) PMID:8621407
- Calb2: (TS28, RT-PCR)
- Coasy: (TS28, northern) PMID:11980892
- Kcnj5: (TS28, RT-PCR)
- Psmd5: (TS28, knock-in reporter) PMID:24194600
- Zfp120: (TS23, RNA in situ)
- Mir25: (TS28, RT-PCR) PMID:17597072
- Exosc7: (TS28, RT-PCR) PMID:37940010
- Gla: (TS28, RT-PCR)
- Spopl: (TS23, RNA in situ)
- Arf1: (TS23, RNA in situ); (TS28, knock-in reporter) PMID:24194600
- Ngfr: (TS23, RNA in situ); (TS22, RT-PCR) PMID:15533830; 2 more
- Cd2: (TS28, RT-PCR)
- Zfp108: (TS23, RNA in situ)
- Sox9: (TS20, RNA in situ) PMID:11431689; (TS23, RT-PCR) PMID:13679320; 42 more
- Nab1: (TS23, RNA in situ)
- Hcrtr1: (TS28, RT-PCR)
- Adk: (TS28, RT-PCR)
- Atp5mk: (TS28, knock-in reporter) PMID:24194600
- Wnt2b: (TS27, RT-PCR) PMID:18351675; (TS23, RNA in situ); 2 more
- Usp39: (TS20, RNA in situ)
- Mag: (TS28, RT-PCR); (TS28, knock-in reporter) PMID:24194600
- Nlrp9b: (TS28, western) PMID:26411641; (TS28, RT-PCR) PMID:26411641
- Smarcc2: (TS23, RNA in situ)
- Cabp1: (TS28, knock-in reporter) PMID:24194600
- Pkn3: (TS28, knock-in reporter) PMID:24194600
- Zfp626 (zinc finger protein 626): (TS23, RNA in situ)
- Wbp1l: (TS28, knock-in reporter) PMID:24194600
- Pkia: (TS28, RT-PCR)
